KRT222
Homo sapiens, miEAA, miRTarBase mature

microRNAs (8):
- hsa-miR-1277-5p
- hsa-miR-190a-3p
- hsa-miR-26b-5p
- hsa-miR-4796-5p
- hsa-miR-5007-3p
- hsa-miR-5011-5p
- hsa-miR-654-3p
- hsa-miR-6758-3p
